Organism: Drosophila melanogaster
Source: FlyEnrichr library GO Biological Process 2018
Set type: genes annotated to a Gene Ontology biological process

Genes (9):
lmgA, Cdc16, Invadolysin, ida, APC4, Cdc23, sgg, vih, APC7

Gene set: positive regulation of mitotic metaphase/anaphase transition (GO:0045842)
